mucopolysaccharidosis III
Homo sapiens, Alliance of Genome Resources disease annotations

A mucopolysaccharidosis characterized by a deficiency of the lysosomal enzyme resulting in incomplete breakdown of the heparan sulfate sugar chain.

Identifier: DOID:12801
Synonyms: acetyl CoA:alpha glucosaminide N-acetyltransferase deficiency; heparan sulfate sulfatase deficiency; Mucopolysaccharidosis 3; mucopolysaccharidosis, MPS-III; N-acetyl-alpha-D-glucosaminidase deficiencies; N Acetyl alpha D Glucosaminidase Deficiency
Parent terms: is a mucopolysaccharidosis
Child terms with annotated genes: mucopolysaccharidosis type IIIC (1); mucopolysaccharidosis type IIIB (1); mucopolysaccharidosis type IIIA (1); mucopolysaccharidosis type IIID (1)
Evidence codes: IAGP association of genotype and phenotype; IDA direct assay; IEA electronic annotation; IEP expression pattern

Associated genes (4):
- GNS (glucosamine (N-acetyl)-6-sulfatase): implicated, IAGP PMID:12573255 | implicated via orthology, IEA based on Gns (Mmu)
- NAGLU (N-acetyl-alpha-glucosaminidase): implicated, IAGP PMID:11668611; IDA PMID:11136549 | implicated via orthology, IEA based on Naglu (Mmu) | marker, IEP PMID:4261742
- SGSH (N-sulfoglucosamine sulfohydrolase): implicated, IAGP PMID:15902564 | implicated via orthology, IEA based on Sgsh (Mmu)
- COASY (Coenzyme A synthase): implicated, IAGP PMID:11153910

Further genes annotated to more specific terms (1):
- HGSNAT (heparan-alpha-glucosaminide N-acetyltransferase)
